CREB1 (cAMP responsive element binding protein 1) (part 2 of 5)
Homo sapiens, TFLink, small- and large-scale evidence

Targets, continued:
CTNND1, CTNND2, CTNS, CTPS1, CTPS2, CTR9, CTRB1, CTRB2, CTSA, CTSB, CTSC, CTSD, CTSF, CTSH, CTSL, CTSO, CTSV, CTSZ, CTTN, CTTNBP2, CTTNBP2NL, CTU1, CTU2, CTXN1, CTXN2,
CUBN, CUEDC1, CUEDC2, CUL1, CUL2, CUL3, CUL4A, CUL4B, CUL5, CUL7, CUL9, CUTA, CUTC, CUX1, CUX2, CUZD1, CWC15, CWC22, CWC25, CWC27, CWF19L1, CWF19L2, CX3CL1, CXADR, CXCL1,
CXCL12, CXCL13, CXCL14, CXCL16, CXCL17, CXCL2, CXCL3, CXCL5, CXCL8, CXCR3, CXCR4, CXCR5, CXCR6, CXorf38, CXorf58, CXorf65, CXorf66, CXXC1, CXXC4, CXXC5, CYB561, CYB561A3, CYB561D1, CYB561D2, CYB5A,
CYB5B, CYB5D1, CYB5D2, CYB5R1, CYB5R2, CYB5R3, CYB5R4, CYB5R5, CYBA, CYBC1, CYBRD1, CYC1, CYCS, CYFIP1, CYFIP2, CYGB, CYLD, CYP11A1, CYP11B1, CYP11B2, CYP17A1, CYP19A1, CYP1A1, CYP1A2, CYP1B1,
CYP20A1, CYP24A1, CYP26A1, CYP26B1, CYP26C1, CYP27A1, CYP27B1, CYP27C1, CYP2A13, CYP2D6, CYP2E1, CYP2F1, CYP2J2, CYP2R1, CYP2S1, CYP2U1, CYP2W1, CYP39A1, CYP3A4, CYP3A43, CYP3A7, CYP46A1, CYP4A11, CYP4B1, CYP4F11,
CYP4F12, CYP4F2, CYP4F3, CYP4F8, CYP4V2, CYP51A1, CYP7A1, CYP7B1, CYP8B1, CYREN, CYRIA, CYRIB, CYS1, CYSLTR2, CYSRT1, CYSTM1, CYTH1, CYTH2, CYTH3, CYTH4, CYTIP, CZIB, D2HGDH, DAAM1, DAAM2,
DAB1, DAB2, DAB2IP, DACH1, DACH2, DACT1, DACT2, DACT3, DAD1, DAG1, DAGLA, DAGLB, DALRD3, DAND5, DAO, DAP, DAP3, DAPK1, DAPK2, DAPK3, DAPP1, DARS1, DARS2, DAW1, DAXX,
DAZAP1, DAZAP2, DBF4, DBF4B, DBH, DBI, DBN1, DBNDD1, DBNDD2, DBNL, DBP, DBR1, DBT, DBX2, DCAF1, DCAF10, DCAF11, DCAF12, DCAF12L2, DCAF13, DCAF15, DCAF16, DCAF17, DCAF4, DCAF5,
DCAF6, DCAF7, DCAF8, DCAKD, DCBLD1, DCBLD2, DCC, DCDC2, DCDC2B, DCDC2C, DCHS1, DCHS2, DCK, DCLK1, DCLK2, DCLRE1A, DCLRE1B, DCLRE1C, DCN, DCP1A, DCP1B, DCP2, DCPH1, DCPS, DCSTAMP,
DCT, DCTD, DCTN1, DCTN2, DCTN3, DCTN4, DCTN5, DCTN6, DCTPP1, DCUN1D1, DCUN1D2, DCUN1D3, DCUN1D4, DCUN1D5, DCXR, DDA1, DDAH1, DDAH2, DDB1, DDB2, DDC, DDHD1, DDHD2, DDI2, DDIAS,
DDIT3, DDIT4, DDIT4L, DDO, DDOST, DDR1, DDR2, DDRGK1, DDX1, DDX10, DDX11, DDX17, DDX18, DDX19A, DDX19B, DDX20, DDX21, DDX23, DDX24, DDX25, DDX27, DDX28, DDX31, DDX39A, DDX39B,
DDX3X, DDX3Y, DDX4, DDX41, DDX42, DDX43, DDX46, DDX47, DDX49, DDX5, DDX50, DDX51, DDX52, DDX53, DDX54, DDX55, DDX56, DDX59, DDX6, DDX60, DDX60L, DEAF1, DECR1, DECR2, DEDD,
DEDD2, DEF6, DEF8, DEFB1, DEFB113, DEFB121, DEFB124, DEFB132, DEGS1, DEGS2, DEK, DELE1, DEMA1, DENND10, DENND11, DENND1A, DENND1B, DENND1C, DENND2A, DENND2B, DENND2C, DENND2D, DENND3, DENND4A, DENND4B,
DENND4C, DENND5A, DENND5B, DENND6A, DENND6B, DENR, DEPDC1, DEPDC1B, DEPDC4, DEPDC5, DEPDC7, DEPP1, DEPTOR, DERA, DERL1, DERL2, DERL3, DERPC, DESI1, DESI2, DET1, DEXI, DFFA, DFFB, DGAT1,
DGAT2, DGCR2, DGCR6L, DGCR8, DGKA, DGKD, DGKE, DGKG, DGKH, DGKI, DGKK, DGKQ, DGKZ, DGLUCY, DGUOK, DHCR24, DHCR7, DHDDS, DHDH, DHFR, DHFR2, DHODH, DHPS, DHRS1, DHRS11,
DHRS12, DHRS13, DHRS2, DHRS3, DHRS4, DHRS4L2, DHRS7, DHRS7B, DHRS9, DHRSX, DHTKD1, DHX15, DHX16, DHX29, DHX30, DHX32, DHX33, DHX34, DHX35, DHX36, DHX37, DHX38, DHX40, DHX57, DHX58,
DHX8, DHX9, DIABLO, DIAPH1, DIAPH2, DIAPH3, DICER1, DIDO1, DIMT1, DIO1, DIO2, DIP2A, DIP2B, DIP2C, DIP2C-AS1, DIPK1A, DIPK1B, DIPK2A, DIPK2B, DIRAS1, DIRAS2, DIRC1, DIS3, DIS3L, DIS3L2,
DISC1, DISP1, DISP2, DISP3, DIXDC1, DKC1, DKFZp434P228, DKK1, DKK2, DKK4, DKKL1, DLAT, DLC1, DLD, DLEC1, DLEU1, DLG1, DLG2, DLG3, DLG4, DLG5, DLGAP1, DLGAP2, DLGAP4, DLGAP5,
DLK1, DLK2, DLL1, DLL3, DLL4, DLST, DLX1, DLX2, DLX3, DLX4, DLX5, DLX6, DMAC2, DMAC2L, DMAP1, DMBX1, DMC1, DMD, DMGDH, DMKN, DMPK, DMRT1, DMRT2, DMRT3, DMRTA1,
DMRTA2, DMRTC2, DMTF1, DMTN, DMWD, DMXL1, DMXL2, DNA2, DNAAF1, DNAAF10, DNAAF11, DNAAF19, DNAAF2, DNAAF3, DNAAF4, DNAAF5, DNAAF6, DNAAF8, DNAAF9, DNAH10, DNAH11, DNAH12, DNAH14, DNAH17, DNAH2,
DNAH3, DNAH5, DNAH6, DNAH7, DNAH9, DNAI1, DNAI2, DNAI3, DNAI4, DNAI7, DNAJA1, DNAJA2, DNAJA3, DNAJA4, DNAJB1, DNAJB11, DNAJB12, DNAJB13, DNAJB14, DNAJB2, DNAJB4, DNAJB5, DNAJB6, DNAJB8, DNAJB9,
DNAJC1, DNAJC10, DNAJC11, DNAJC12, DNAJC13, DNAJC14, DNAJC15, DNAJC16, DNAJC17, DNAJC18, DNAJC19, DNAJC2, DNAJC21, DNAJC22, DNAJC24, DNAJC25, DNAJC25-GNG10, DNAJC27, DNAJC28, DNAJC3, DNAJC30, DNAJC4, DNAJC5, DNAJC5B, DNAJC5G,
DNAJC6, DNAJC7, DNAJC8, DNAJC9, DNAL1, DNAL4, DNALI1, DNASE1, DNASE1L1, DNASE1L2, DNASE1L3, DNASE2, DNASE2B, DNER, DNHD1, DNLZ, DNM1, DNM1L, DNM2, DNM3, DNMBP, DNMT1, DNMT3A, DNMT3B, DNPEP,
DNPH1, DNTTIP1, DNTTIP2, DOC2A, DOC2B, DOCK1, DOCK10, DOCK11, DOCK2, DOCK3, DOCK4, DOCK5, DOCK6, DOCK7, DOCK8, DOCK9, DOHH, DOK1, DOK2, DOK3, DOK4, DOK5, DOK6, DOK7, DOLK,
DOLPP1, DONSON, DOP1A, DOP1B, DORIP1, DOT1L, DPAGT1, DPCD, DPEP1, DPEP2, DPEP2NB, DPEP3, DPF1, DPF2, DPF3, DPH1, DPH2, DPH3, DPH5, DPH6, DPH7, DPM1, DPM2, DPM3, DPP10,
DPP3, DPP4, DPP6, DPP7, DPP8, DPP9, DPPA2, DPPA4, DPY19L1, DPY19L2, DPY19L3, DPY19L4, DPY30, DPYD, DPYS, DPYSL2, DPYSL3, DPYSL4, DPYSL5, DQX1, DR1, DRAM1, DRAM2, DRAP1, DRAXIN,
DRC1, DRC10, DRC11, DRC12, DRC2, DRC3, DRC4, DRC5, DRC7, DRC8, DRC9, DRD1, DRD2, DRD3, DRD4, DRD5, DRG1, DRG2, DRGX, DRICH1, DROSHA, DSC2, DSC3, DSCAM, DSCAML1,
DSCC1, DSCR4, DSCR8, DSE, DSEL, DSG2, DSG3, DSG4, DSN1, DSP, DST, DSTN, DSTYK, DTD1, DTD2, DTHD1, DTL, DTNA, DTNB, DTNBP1, DTWD1, DTWD2, DTX1, DTX2, DTX3,
DTX3L, DTX4, DTYMK, DUOXA1, DUOXA2, DUS1L, DUS2, DUS3L, DUS4L, DUSP1, DUSP10, DUSP11, DUSP12, DUSP13B, DUSP14, DUSP15, DUSP16, DUSP18, DUSP19, DUSP2, DUSP22, DUSP23, DUSP26, DUSP28, DUSP3,
DUSP4, DUSP5, DUSP6, DUSP7, DUSP8, DUSP9, DUT, DUXB, DVL1, DVL2, DVL3, DXO, DYDC1, DYDC2, DYM, DYNC1H1, DYNC1I1, DYNC1I2, DYNC1LI1, DYNC1LI2, DYNC2H1, DYNC2I1, DYNC2I2, DYNC2LI1, DYNLL1,
DYNLL2, DYNLRB1, DYNLRB2, DYNLT1, DYNLT2, DYNLT2B, DYNLT3, DYNLT4, DYRK1A, DYRK1B, DYRK2, DYRK3, DYRK4, DYSF, DZANK1, DZIP1, DZIP1L, DZIP3, E2F1, E2F2, E2F3, E2F4, E2F5, E2F6, E2F7,
E2F8, E4F1, EAF1, EAF2, EAPP, EARS2, EBAG9, EBF1, EBF2, EBF3, EBF4, EBI3, EBNA1BP2, EBP, EBPL, ECD, ECE1, ECE2, ECH1, ECHDC1, ECHDC2, ECHDC3, ECHS1, ECI1, ECI2,
ECM1, ECPAS, ECRG4, ECSIT, ECT2, ECT2L, EDA, EDA2R, EDAR, EDC3, EDC4, EDDM13, EDDM3A, EDEM1, EDEM2, EDEM3, EDF1, EDIL3, EDN1, EDN2, EDN3, EDNRA, EDRF1, EEA1, EED,
EEF1A1, EEF1A2, EEF1AKMT1, EEF1AKMT2, EEF1AKMT3, EEF1AKMT4, EEF1AKMT4-ECE2, EEF1B2, EEF1D, EEF1E1, EEF1E1-BLOC1S5, EEF1G, EEF2, EEF2K, EEF2KMT, EEFSEC, EEIG1, EEIG2, EEPD1, EFCAB10, EFCAB11, EFCAB12, EFCAB13, EFCAB14, EFCAB3,
EFCAB5, EFCAB6, EFCAB7, EFCAB8, EFEMP1, EFEMP2, EFHB, EFHC1, EFHC2, EFHD1, EFHD2, EFL1, EFNA1, EFNA2, EFNA3, EFNA4, EFNA5, EFNB1, EFNB2, EFNB3, EFR3A, EFR3B, EFTUD2, EGF, EGFL7,
EGFL8, EGFLAM, EGFR, EGLN1, EGLN2, EGLN3, EGR1, EGR2, EGR3, EGR4, EHBP1, EHBP1L1, EHD1, EHD2, EHD3, EHD4, EHF, EHHADH, EHMT1, EHMT2, EI24, EID1, EID2, EID2B, EID3,
EIF1, EIF1AD, EIF1AX, EIF1AY, EIF1B, EIF2A, EIF2AK1, EIF2AK2, EIF2AK3, EIF2AK4, EIF2B1, EIF2B2, EIF2B3, EIF2B4, EIF2B5, EIF2D, EIF2S1, EIF2S2, EIF2S3, EIF3A, EIF3B, EIF3D, EIF3E, EIF3F, EIF3G,
EIF3H, EIF3I, EIF3J, EIF3K, EIF3L, EIF3M, EIF4A1, EIF4A2, EIF4A3, EIF4B, EIF4E, EIF4E1B, EIF4E2, EIF4E3, EIF4EBP1, EIF4EBP2, EIF4EBP3, EIF4ENIF1, EIF4G1, EIF4G2, EIF4G3, EIF4H, EIF5, EIF5A, EIF5A2,
EIF5B, EIF6, EIPR1, ELAC1, ELAC2, ELANE, ELAPOR1, ELAPOR2, ELAVL1, ELAVL2, ELAVL3, ELAVL4, ELF1, ELF2, ELF3, ELF4, ELF5, ELFN1, ELFN2, ELK1, ELK3, ELK4, ELL, ELL2, ELL3,
ELMO1, ELMO2, ELMO3, ELMOD1, ELMOD2, ELMOD3, ELN, ELOA, ELOA2, ELOA3DP, ELOB, ELOC, ELOF1, ELOVL1, ELOVL2, ELOVL3, ELOVL4, ELOVL5, ELOVL6, ELOVL7, ELP1, ELP2, ELP3, ELP4, ELP5,
ELP6, ELSPBP1, EMB, EMC1, EMC10, EMC2, EMC3, EMC4, EMC6, EMC7, EMC8, EMC9, EMCN, EMD, EME1, EME2, EMG1, EMID1, EMILIN1, EMILIN2, EML1, EML2, EML3, EML4, EML5,
EML6, EMP1, EMP2, EMP3, EMSY, EMX1, EMX2, EN1, EN2, ENAH, ENAM, ENC1, ENDOD1, ENDOG, ENDOU, ENDOV, ENG, ENGASE, ENHO, ENKD1, ENKUR, ENO1, ENO2, ENO3, ENO4,
ENOPH1, ENOSF1, ENOX1, ENOX2, ENPEP, ENPP1, ENPP2, ENPP3, ENPP4, ENPP5, ENPP7, ENSA, ENTPD1, ENTPD2, ENTPD3, ENTPD4, ENTPD5, ENTPD6, ENTPD7, ENTPD8, ENTR1, ENTREP1, ENTREP2, ENTREP3, ENY2,
EOGT, EOLA1, EOLA2, EOMES, EP300, EP400, EP400P1, EPAS1, EPB41, EPB41L1, EPB41L2, EPB41L3, EPB41L4A, EPB41L4B, EPB41L5, EPB42, EPC1, EPC2, EPCAM, EPCIP, EPDR1, EPG5, EPHA1, EPHA10, EPHA2,
EPHA3, EPHA4, EPHA5, EPHA6, EPHA7, EPHB1, EPHB2, EPHB3, EPHB4, EPHB6, EPHX1, EPHX2, EPHX3, EPHX4, EPM2A, EPM2AIP1, EPN1, EPN2, EPN3, EPO, EPOP, EPOR, EPPK1, EPRS1, EPS15,
EPS15L1, EPS8, EPS8L1, EPS8L2, EPS8L3, EPSTI1, EPYC, ERAL1, ERAP1, ERAP2, ERBB2, ERBB3, ERBB4, ERBIN, ERC1, ERC2, ERCC1, ERCC2, ERCC3, ERCC4, ERCC5, ERCC6, ERCC6L, ERCC6L2, ERCC8,
EREG, ERF, ERFE, ERFL, ERG, ERG28, ERGIC1, ERGIC2, ERGIC3, ERH, ERI1, ERI2, ERI3, ERICH1, ERICH2, ERICH3, ERICH6, ERLEC1, ERLIN1, ERLIN2, ERLN, ERMAP, ERMARD, ERMN, ERMP1,
ERN1, ERN2, ERO1A, ERO1B, ERP27, ERP29, ERP44, ERRFI1, ERV3-1, ERVK3-1, ERVMER34-1, ESAM, ESCO1, ESCO2, ESD, ESF1, ESM1, ESPL1, ESPN, ESPNL, ESR1, ESR2, ESRP1, ESRP2, ESRRA,
ESRRB, ESRRG, ESS2, ESX1, ESYT1, ESYT2, ESYT3, ETAA1, ETF1, ETFA, ETFB, ETFBKMT, ETFDH, ETFRF1, ETHE1, ETNK1, ETNK2, ETNPPL, ETS1, ETS2, ETV1, ETV2, ETV3, ETV4, ETV5,
ETV6, EVA1A, EVA1B, EVA1C, EVC, EVC2, EVI2A, EVI2B, EVI5, EVI5L, EVL, EVPL, EVPLL, EVX1, EVX2, EWSR1, EXD1, EXD2, EXD3, EXO1, EXO5, EXOC1, EXOC1L, EXOC2, EXOC3,
EXOC3L1, EXOC3L2, EXOC3L4, EXOC4, EXOC5, EXOC6, EXOC6B, EXOC7, EXOC8, EXOG, EXOSC1, EXOSC10, EXOSC2, EXOSC3, EXOSC4, EXOSC5, EXOSC6, EXOSC7, EXOSC8, EXOSC9, EXPH5, EXT1, EXT2, EXTL1, EXTL2,
EXTL3, EYA1, EYA2, EYA3, EYS, EZH1, EZH2, EZHIP, EZR, F10, F11, F11R, F12, F13A1, F13B, F2, F2R, F2RL1, F2RL2, F2RL3, F3, F5, F7, F8, FA2H,
FAABTP, FAAH, FAAH2, FAAP100, FAAP20, FAAP24, FABP1, FABP3, FABP5, FABP6, FADD, FADS1, FADS2, FADS3, FADS6, FAF1, FAF2, FAH, FAHD1, FAHD2A, FAHD2B, FAIM, FAIM2, FAM107A, FAM107B,
FAM110A, FAM110B, FAM110C, FAM111A, FAM111B, FAM114A1, FAM114A2, FAM117A, FAM117B, FAM120A, FAM120AOS, FAM120B, FAM120C, FAM124A, FAM124B, FAM131A, FAM131B, FAM131C, FAM133A, FAM133B, FAM135A, FAM135B, FAM13A, FAM13B, FAM13C,
FAM149A, FAM149B1, FAM151A, FAM151B, FAM156A, FAM161A, FAM161B, FAM162A, FAM162B, FAM163A, FAM163B, FAM167A, FAM167B, FAM168A, FAM168B, FAM169A, FAM170A, FAM171A1, FAM171A2, FAM171B, FAM174A, FAM174B, FAM174C, FAM177A1, FAM177B,
FAM178B, FAM181B, FAM182B, FAM184A, FAM184B, FAM185A, FAM186A, FAM186B, FAM187A, FAM187B, FAM193A, FAM193B, FAM194C, FAM199X, FAM204A, FAM209A, FAM209B, FAM20A, FAM20B, FAM20C, FAM216A, FAM217B, FAM218A, FAM219A, FAM219B,
FAM220A, FAM221A, FAM221B, FAM222A, FAM222B, FAM227A, FAM227B, FAM228A, FAM228B, FAM229A, FAM229B, FAM234A, FAM234B, FAM237A, FAM240C, FAM241A, FAM241B, FAM24B, FAM32A, FAM3A, FAM3B, FAM3C, FAM3D, FAM43A, FAM43B,
FAM47E, FAM50A, FAM50B, FAM53A, FAM53B, FAM53C, FAM76A, FAM76B, FAM78A, FAM78B, FAM81A, FAM81B, FAM86B1, FAM86B2, FAM86C1P, FAM89A, FAM89B, FAM8A1, FAM90A1, FAM91A1, FAM9B, FAM9C, FAN1, FANCA, FANCB,
FANCC, FANCD2, FANCD2OS, FANCE, FANCG, FANCI, FANCL, FANCM, FANK1, FAR1, FAR2, FARP1, FARP2, FARS2, FARSA, FARSB, FAS, FASN, FASTK, FASTKD1, FASTKD2, FASTKD3, FASTKD4, FASTKD5, FAT1,
FAT2, FAT3, FAT4, FAU, FAXC, FAXDC2, FBF1, FBH1, FBL, FBLIM1, FBLL1, FBLN1, FBLN2, FBLN5, FBLN7, FBN1, FBN2, FBN3, FBP1, FBRS, FBRSL1, FBXL12, FBXL13, FBXL14, FBXL15,
FBXL16, FBXL17, FBXL18, FBXL19, FBXL2, FBXL20, FBXL22, FBXL3, FBXL4, FBXL5, FBXL6, FBXL7, FBXL8, FBXL9P, FBXO10, FBXO11, FBXO15, FBXO16, FBXO17, FBXO2, FBXO21, FBXO22, FBXO24, FBXO25, FBXO27,
FBXO28, FBXO3, FBXO30, FBXO31, FBXO32, FBXO33, FBXO34, FBXO36, FBXO38, FBXO39, FBXO4, FBXO41, FBXO42, FBXO43, FBXO44, FBXO45, FBXO46, FBXO47, FBXO48, FBXO5, FBXO6, FBXO7, FBXO8, FBXO9, FBXW11,
FBXW2, FBXW4, FBXW5, FBXW7, FBXW8, FBXW9, FCAMR, FCER2, FCF1, FCGR2A, FCGRT, FCHO1, FCHO2, FCHSD1, FCHSD2, FCMR, FCN2, FCN3, FCRL5, FCRL6, FCRLA, FCRLB, FCSK, FDFT1, FDPS,
FDX1, FDX2, FDXACB1, FDXR, FECH, FEM1A, FEM1B, FEM1C, FEN1, FER, FER1L5, FERD3L, FERMT1, FERMT2, FERMT3, FERRY3, FES, FETUB, FEV, FEZ1, FEZ2, FEZF1, FEZF2, FFAR2, FFAR3,
FFAR4, FGA, FGB, FGD1, FGD2, FGD3, FGD4, FGD6, FGF1, FGF10, FGF11, FGF12, FGF13, FGF14, FGF16, FGF18, FGF19, FGF2, FGF21, FGF22, FGF23, FGF5, FGF7, FGF8, FGF9,
FGFBP2, FGFBP3, FGFR1, FGFR1OP2, FGFR2, FGFR3, FGFR4, FGFRL1, FGG, FGGY, FGL1, FH, FHAD1, FHDC1, FHIP1A, FHIP1B, FHIP2A, FHIP2B, FHIT, FHL1, FHL2, FHL3, FHL5, FHOD1, FHOD3,
FIBCD1, FIBP, FICD, FIG4, FIGN, FIGNL1, FIGNL2, FILIP1, FILIP1L, FIMP1, FIP1L1, FIRRM, FIS1, FITM1, FITM2, FIZ1, FJX1, FKBP10, FKBP11, FKBP14, FKBP15, FKBP1A, FKBP1B, FKBP2, FKBP3,
FKBP4, FKBP5, FKBP6, FKBP7, FKBP8, FKBP9, FKBPL, FKRP, FKSG49, FKSG59, FKSG63, FKTN, FLACC1, FLAD1, FLCN, FLI1, FLII, FLNA, FLNB, FLNC, FLOT1, FLOT2, FLRT2, FLRT3, FLT1,
FLT3, FLT3LG, FLT4, FLVCR1, FLVCR2, FLYWCH1, FLYWCH2, FMC1, FMN1, FMNL1, FMNL2, FMNL3, FMO1, FMO4, FMO5, FMOD, FMR1, FN1, FN3K, FN3KRP, FNBP1, FNBP1L, FNBP4, FNDC1, FNDC10,
FNDC11, FNDC3A, FNDC3B, FNDC4, FNDC5, FNDC8, FNIP1, FNIP2, FNTA, FNTB, FOCAD, FOLH1, FOLR1, FOLR3, FOS, FOSB, FOSL1, FOSL2, FOXA1, FOXA2, FOXA3, FOXB1, FOXB2, FOXC1, FOXC2,
FOXD1, FOXD2, FOXD3, FOXF1, FOXH1, FOXI2, FOXI3, FOXJ1, FOXJ2, FOXJ3, FOXK1, FOXK2, FOXL1, FOXL2, FOXL2NB, FOXM1, FOXN1, FOXN2, FOXN3, FOXN4, FOXO1, FOXO3, FOXO4, FOXO6, FOXP1,
FOXP2, FOXP4, FOXQ1, FOXR1, FOXRED1, FOXRED2, FOXS1, FPGS, FPGT, FPR1, FRA10AC1, FRAS1, FRAT1, FRAT2, FREM1, FREM2, FREY1, FRG1, FRK, FRMD1, FRMD3, FRMD4A, FRMD4B, FRMD5, FRMD6,
FRMD8, FRMPD1, FRMPD2, FRMPD3, FRMPD4, FRRS1, FRRS1L, FRS2, FRS3, FRY, FRYL, FRZB, FSAF1, FSBP, FSCB, FSCN1, FSCN2, FSCN3, FSD1, FSD1L, FSD2, FSHB, FSIP1, FSIP2, FST,
FSTL1, FSTL3, FSTL4, FSTL5, FTCD, FTCDNL1, FTH1, FTL, FTO, FTSJ1, FTSJ3, FUBP1, FUBP3, FUCA1, FUCA2, FUNDC1, FUNDC2, FUOM, FURIN, FUS, FUT1, FUT2, FUT3, FUT4, FUT5,
FUT6, FUT8, FUT9, FUZ, FXN, FXR1, FXR2, FXYD1, FXYD2, FXYD3, FXYD4, FXYD5, FXYD6, FXYD7, FYB2, FYCO1, FYN, FYRD1, FYTTD1, FZD1, FZD10, FZD2, FZD3, FZD4, FZD5,
FZD6, FZD7, FZD8, FZD9, FZR1, G0S2, G2E3, G3BP1, G3BP2, G6PC1, G6PC2, G6PC3, G6PD, GAA, GAB1, GAB2, GAB3, GABARAP, GABARAPL1, GABARAPL2, GABBR1, GABBR2, GABPA, GABPB1, GABPB2,
GABRA1, GABRA2, GABRA5, GABRB1, GABRB3, GABRD, GABRE, GABRG2, GABRG3, GABRP, GABRQ, GABRR2, GAD1, GAD2, GADD45A, GADD45B, GADD45G, GADD45GIP1, GADL1, GAK, GAL, GAL3ST1, GAL3ST2, GAL3ST3, GAL3ST4,
GALC, GALE, GALK1, GALK2, GALM, GALNS, GALNT1, GALNT10, GALNT11, GALNT12, GALNT13, GALNT14, GALNT15, GALNT16, GALNT17, GALNT18, GALNT2, GALNT3, GALNT4, GALNT5, GALNT6, GALNT7, GALNT8, GALNT9, GALNTL5,
GALNTL6, GALP, GALR2, GALR3, GALT, GAMT, GAN, GANAB, GANC, GAPDH, GAPDHS, GAPVD1, GAR1, GAREM1, GAREM2, GARIN1B, GARIN2, GARIN3, GARIN5A, GARIN5B, GARIN6, GARNL3, GARRE1, GARS1, GART,
GAS1, GAS2, GAS2L1, GAS2L3, GAS6, GAS7, GASK1A, GASK1B, GAST, GATA2, GATA3, GATA4, GATA5, GATA6, GATAD1, GATAD2A, GATAD2B, GATB, GATC, GATD1, GATD3, GATD3B, GATM, GBA1, GBA2,
GBE1, GBF1, GBGT1, GBP1, GBP2, GBP3, GBP4, GBP5, GBX1, GBX2, GC, GCA, GCAT, GCC1, GCC2, GCDH, GCFC2, GCG, GCGR, GCH1, GCHFR, GCK, GCKR, GCLC, GCLM,
GCM1, GCM2, GCN1, GCNA, GCNT1, GCNT2, GCNT3, GCNT7, GCSAM, GCSH, GDAP1, GDAP1L1, GDAP2, GDE1, GDF1, GDF10, GDF11, GDF15, GDF5, GDF5-AS1, GDF6, GDF7, GDF9, GDI1, GDI2,
GDNF, GDPD1, GDPD2, GDPD3, GDPD5, GDPGP1, GEM, GEMIN2, GEMIN4, GEMIN5, GEMIN6, GEMIN7, GEMIN8, GEN1, GET1, GET3, GET4, GFAP, GFER, GFI1, GFI1B, GFM1, GFM2, GFOD1, GFOD2,
GFPT1, GFPT2, GFRA1, GFRA2, GFRA3, GFUS, GFY, GGA1, GGA2, GGA3, GGACT, GGCT, GGCX, GGH, GGN, GGNBP2, GGPS1, GGT1, GGT5, GGT6, GGT7, GH1, GH2, GHDC, GHITM,
GHR, GHRHR, GHRL, GHSR, GID4, GID8, GIGYF1, GIGYF2, GIMAP1, GIMAP1-GIMAP5, GIMAP2, GIMAP5, GIMAP8, GIMD1, GIN1, GINM1, GINS1, GINS2, GINS3, GINS4, GIPC1, GIPC2, GIPC3, GIPR, GIT1,
GIT2, GJA3, GJB1, GJB3, GJB4, GJC1, GJC2, GJC3, GJD2, GK, GK5, GKAP1, GLA, GLB1, GLB1L, GLB1L2, GLB1L3, GLCCI1, GLCE, GLDC, GLDN, GLE1, GLG1, GLI1, GLI2,
GLI3, GLI4, GLIPR1, GLIPR1L1, GLIPR1L2, GLIPR2, GLIS1, GLIS2, GLIS3, GLMN, GLMP, GLO1, GLOD4, GLOD5, GLP2R, GLRA1, GLRA2, GLRA3, GLRB, GLRX, GLRX2, GLRX3, GLRX5, GLS, GLS2,
GLT6D1, GLT8D1, GLT8D2, GLTP, GLTPD2, GLUD1, GLUD2, GLUL, GLYAT, GLYATL1, GLYATL2, GLYCTK, GLYR1, GM2A, GMCL1, GMDS, GMEB1, GMEB2, GMFB, GMFG, GMIP, GML, GMNC, GMNN, GMPPA,
GMPPB, GMPR, GMPR2, GMPS, GNA11, GNA12, GNA13, GNA14, GNAI1, GNAI2, GNAI3, GNAL, GNAO1, GNAQ, GNAS, GNAT1, GNAT2, GNAZ, GNB1, GNB1L, GNB2, GNB4, GNB5, GNE, GNG10,
GNG11, GNG12, GNG13, GNG2, GNG3, GNG4, GNG5, GNG7, GNG8, GNGT1, GNGT2, GNL1, GNL2, GNL3, GNL3L, GNLY, GNMT, GNPAT, GNPDA1, GNPDA2, GNPNAT1, GNPTAB, GNPTG, GNRH1, GNRH2,
GNRHR, GNS, GOLGA1, GOLGA2, GOLGA3, GOLGA4, GOLGA5, GOLGA6A, GOLGA6L2, GOLGA6L7, GOLGA7, GOLGA7B, GOLGA8A, GOLGA8B, GOLGB1, GOLIM4, GOLM1, GOLM2, GOLPH3, GOLPH3L, GOLT1A, GOLT1B, GON4L, GON7, GOPC,
GORAB, GORASP1, GORASP2, GOSR1, GOSR2, GOT1, GOT1L1, GOT2, GP1BB, GP2, GP6, GP9, GPA33, GPAA1, GPALPP1, GPAM, GPANK1, GPAT3, GPAT4, GPATCH1, GPATCH11, GPATCH2, GPATCH2L, GPATCH3, GPATCH4,
GPATCH8, GPBAR1, GPBP1, GPBP1L1, GPC1, GPC2, GPC3, GPC4, GPC5, GPC6, GPCPD1, GPD1, GPD1L, GPD2, GPER1, GPHA2, GPHN, GPHRA, GPHRB, GPI, GPIHBP1, GPKOW, GPLD1, GPM6A, GPM6B,
GPN1, GPN2, GPN3, GPNMB, GPR107, GPR108, GPR119, GPR132, GPR135, GPR137, GPR137B, GPR137C, GPR141, GPR142, GPR143, GPR146, GPR148, GPR15, GPR150, GPR151, GPR152, GPR155, GPR156, GPR157, GPR158,
GPR15LG, GPR160, GPR162, GPR17, GPR171, GPR173, GPR174, GPR176, GPR18, GPR180, GPR183, GPR19, GPR20, GPR21, GPR25, GPR3, GPR31, GPR35, GPR37, GPR37L1, GPR39, GPR4, GPR50, GPR6, GPR61,
GPR63, GPR65, GPR68, GPR75, GPR78, GPR83, GPR85, GPR87, GPR88, GPRASP1, GPRASP3, GPRC5A, GPRC5B, GPRC5C, GPRC5D, GPRIN1, GPRIN2, GPS1, GPS2, GPSM1, GPSM2, GPSM3, GPT, GPT2, GPX1,
GPX2, GPX3, GPX4, GPX7, GPX8, GRAMD1A, GRAMD1B, GRAMD1C, GRAMD2A, GRAMD2B, GRAMD4, GRAP2, GRB10, GRB14, GRB2, GRB7, GREB1, GREB1L, GREM1, GREM2, GRHL1, GRHL2, GRHL3, GRHPR, GRIA1,
GRIA2, GRIA3, GRIA4, GRID1, GRID2, GRIFIN, GRIK2, GRIK3, GRIK4, GRIK5, GRIN1, GRIN2A, GRIN2B, GRIN2C, GRIN2D, GRIN3A, GRIN3B, GRINA, GRIP1, GRIP2, GRIPAP1, GRK2, GRK3, GRK4, GRK5,
GRK6, GRM1, GRM2, GRM3, GRM4, GRM5, GRM8, GRN, GRPEL1, GRPEL2, GRPR, GRSF1, GRTP1, GRWD1, GRXCR2, GSAP, GSC, GSDMA, GSDMB, GSDMD, GSDME, GSE1, GSG1L, GSK3A, GSK3B,
GSKIP, GSN, GSPT1, GSPT2, GSR, GSS, GSTA2, GSTA3, GSTA4, GSTA5, GSTCD, GSTK1, GSTM1, GSTM2, GSTM3, GSTM4, GSTM5, GSTO1, GSTO2, GSTP1, GSTZ1, GSX1, GSX2, GTF2A1, GTF2A1L,
GTF2A2, GTF2B, GTF2E1, GTF2E2, GTF2F1, GTF2F2, GTF2H1, GTF2H2C, GTF2H3, GTF2H4, GTF2H5, GTF2I, GTF2IRD1, GTF2IRD2, GTF2IRD2B, GTF3A, GTF3C1, GTF3C2, GTF3C3, GTF3C4, GTF3C5, GTF3C6, GTPBP1, GTPBP10, GTPBP2,
GTPBP3, GTPBP4, GTPBP6, GTPBP8, GTSE1, GTSF1, GTSF1L, GUCA1A, GUCA2A, GUCD1, GUCY1A1, GUCY1A2, GUCY1B1, GUF1, GUK1, GULP1, GUSB, GVQW3, GXYLT1, GXYLT2, GYG1, GYG2, GYPB, GYPC, GYPE,
GYS1, GZF1, GZMB, GZMM, H1-0, H1-1, H1-10, H1-2, H1-3, H1-4, H1-5, H2AC11, H2AC12, H2AC14, H2AC18, H2AC20, H2AC21, H2AC25, H2AC4, H2AC6, H2AC7, H2AJ, H2AX, H2AZ1, H2AZ2,
H2BC11, H2BC12, H2BC13, H2BC14, H2BC15, H2BC17, H2BC18, H2BC21, H2BC26, H2BC3, H2BC4, H2BC5, H2BC9, H2BW2, H3-3A, H3C1, H4C1, H6PD, HAAO, HABP2, HABP4, HACD1, HACD2, HACD3, HACD4,
HACE1, HACL1, HACL2, HADH, HADHA, HADHB, HAGH, HAGHL, HAL, HAMP, HAND1, HAND2, HAO1, HAO2, HAP1, HAPLN1, HAPLN2, HAPLN3, HAPLN4, HAPSTR1, HARBI1, HARS1, HARS2, HAS1, HAS2,
HAS3, HASPIN, HAT1, HAUS1, HAUS2, HAUS3, HAUS4, HAUS5, HAUS6, HAUS7, HAUS8, HAVCR1, HAVCR2, HAX1, HBA1, HBD, HBEGF, HBP1, HBQ1, HBS1L, HCAR1, HCAR2, HCAR3, HCCS, HCFC1,
HCFC1R1, HCFC2, HCLS1, HCN1, HCN2, HCN3, HCN4, HCRTR1, HCRTR2, HCST, HDAC1, HDAC10, HDAC11, HDAC2, HDAC3, HDAC4, HDAC5, HDAC6, HDAC7, HDAC8, HDAC9, HDDC2, HDDC3, HDGF, HDGFL1,
HDGFL2, HDGFL3, HDHD2, HDHD3, HDHD5, HDIP1, HDLBP, HDX, HEATR1, HEATR3, HEATR4, HEATR5A, HEATR5B, HEATR6, HEBP1, HEBP2, HECA, HECTD1, HECTD2, HECTD3, HECTD4, HECW1, HECW2, HEG1, HELB,
HELLS, HELQ, HELT, HELZ, HELZ2, HEMGN, HEMK1, HEMK2, HENMT1, HEPACAM, HEPH, HEPN1, HERC1, HERC3, HERC4, HERC5, HERC6, HERPUD1, HERPUD2, HES1, HES2, HES3, HES4, HES5, HES6,
HES7, HESX1, HEXA, HEXB, HEXD, HEXIM1, HEXIM2, HEY1, HEY2, HEYL, HFE, HFM1, HGD, HGF, HGFAC, HGH1, HGS, HGSNAT, HHAT, HHATL, HHEX, HHIP, HHLA2, HIBADH, HIBCH,
HIC1, HIC2, HID1, HIF1A, HIF1AN, HIF3A, HIGD1A, HIGD2A, HIGD2B, HIKESHI, HILPDA, HINFP, HINT1, HINT2, HINT3, HIP1, HIP1R, HIPK1, HIPK2, HIPK3, HIRA, HIRIP3, HIVEP1, HIVEP2, HIVEP3,
HJURP, HJV, HK1, HK2, HKDC1, HLA-A, HLA-B, HLA-C, HLA-DMA, HLA-DMB, HLA-DOA, HLA-DOB, HLA-DPA1, HLA-DPB1, HLA-DQA1, HLA-DQA2, HLA-DQB1, HLA-DQB2, HLA-DRA, HLA-DRB1, HLA-DRB5, HLA-F, HLA-G, HLCS, HLF,
HLTF, HLX, HM13, HMBOX1, HMBS, HMCES, HMCN1, HMCN2, HMG20A, HMG20B, HMGA1, HMGA2, HMGB1, HMGB2, HMGB3, HMGB4, HMGCL, HMGCLL1, HMGCR, HMGCS1, HMGCS2, HMGN1, HMGN2, HMGN3, HMGN4,
HMGN5, HMGXB3, HMGXB4, HMMR, HMOX1, HMOX2, HMSD, HMX2, HMX3, HNF1A, HNF1B, HNF4A, HNF4G, HNMT, HNRNPA0, HNRNPA1, HNRNPA2B1, HNRNPA3, HNRNPAB, HNRNPC, HNRNPD, HNRNPDL, HNRNPF, HNRNPH1, HNRNPH2,
HNRNPH3, HNRNPK, HNRNPL, HNRNPLL, HNRNPM, HNRNPR, HNRNPU, HNRNPUL1, HNRNPUL2, HNRNPUL2-BSCL2, HOATZ, HOGA1, HOMER1, HOMER2, HOMER3, HOMEZ, HOOK1, HOOK2, HOOK3, HOPX, HORMAD2, HOXA1, HOXA10, HOXA11, HOXA13,
HOXA3, HOXA4, HOXA5, HOXA6, HOXA7, HOXA9, HOXB1, HOXB13, HOXB2, HOXB3, HOXB4, HOXB5, HOXB6, HOXB7, HOXB9, HOXC10, HOXC11, HOXC12, HOXC13, HOXC4, HOXC5, HOXC6, HOXC8, HOXC9, HOXD1,
HOXD10, HOXD11, HOXD12, HOXD13, HOXD3, HOXD8, HOXD9, HP, HP1BP3, HPCA, HPCAL1, HPCAL4, HPD, HPDL, HPF1, HPGD, HPGDS, HPN, HPR, HPRT1, HPS1, HPS3, HPS4, HPS5, HPS6,
HPSE, HPX, HR, HRAS, HRC, HRCT1, HRG, HRH1, HRH2, HRH3, HRK, HROB, HS1BP3, HS2ST1, HS3ST1, HS3ST2, HS3ST3A1, HS3ST3B1, HS3ST4, HS3ST5, HS6ST1, HS6ST3, HSBP1, HSBP1L1, HSCB,
HSD11B1, HSD11B1L, HSD11B2, HSD17B1, HSD17B10, HSD17B11, HSD17B12, HSD17B14, HSD17B2, HSD17B4, HSD17B6, HSD17B7, HSD17B8, HSD3B1, HSD3B2, HSD3B7, HSDL1, HSDL2, HSF1, HSF2, HSF2BP, HSF4, HSF5, HSH2D, HSP90AA1,
HSP90AB1, HSP90B1, HSPA12A, HSPA12B, HSPA13, HSPA14, HSPA1A, HSPA1B, HSPA1L, HSPA2, HSPA4, HSPA4L, HSPA5, HSPA6, HSPA8, HSPA9, HSPB1, HSPB2, HSPB2-C11orf52, HSPB6, HSPB7, HSPB8, HSPB9, HSPBAP1, HSPBP1,
HSPD1, HSPE1, HSPE1-MOB4, HSPG2, HSPH1, HTATIP2, HTATSF1, HTD2, HTR1A, HTR1B, HTR1E, HTR2A, HTR2B, HTR2C, HTR3A, HTR3D, HTR4, HTR5A, HTR7, HTRA1, HTRA2, HTT, HUNK, HUS1, HUWE1,
HVCN1, HYAL1, HYAL2, HYAL3, HYAL4, HYCC1, HYCC2, HYDIN, HYI, HYKK, HYLS1, HYOU1, HYPK, IAH1, IAPP, IARS1, IARS2, IBA57, IBSP, IBTK, ICA1, ICA1L, ICAM1, ICAM2, ICAM3,
ICAM4, ICAM5, ICE1, ICE2, ICMT, ICOS, ID1, ID2, ID3, ID4, IDE, IDH1, IDH2, IDH3A, IDH3B, IDH3G, IDI1, IDNK, IDO1, IDS, IDUA, IER2, IER3, IER3IP1, IER5,
IER5L, IFFO1, IFFO2, IFI16, IFI27, IFI27L1, IFI27L2, IFI30, IFI35, IFI44, IFI44L, IFI6, IFIH1, IFIT1, IFIT2, IFIT3, IFIT5, IFITM1, IFITM10, IFITM2, IFITM3, IFNAR1, IFNAR2, IFNG, IFNGR1,
IFNGR2, IFNLR1, IFNW1, IFRD1, IFRD2, IFT122, IFT140, IFT172, IFT20, IFT22, IFT25, IFT27, IFT38, IFT43, IFT46, IFT52, IFT54, IFT56, IFT57, IFT70A, IFT70B, IFT74, IFT80, IFT81, IFT88,
IFTAP, IGBP1, IGDCC3, IGDCC4, IGF1, IGF1R, IGF2, IGF2BP1, IGF2BP2, IGF2BP3, IGF2R, IGFALS, IGFBP1, IGFBP2, IGFBP3, IGFBP4, IGFBP5, IGFBP6, IGFBP7, IGFBPL1, IGFL4, IGFLR1, IGFN1, IGHJ5, IGHJ6,
IGHMBP2, IGHV1-2, IGHV1-24, IGHV1OR21-1, IGHV3-16, IGHV3-21, IGHV3-35, IGHV3-48, IGHV3-73, IGHV5-51, IGKC, IGKV4-1, IGKV5-2, IGKV6D-41, IGLC2, IGLJ3, IGLJ4, IGLJ6, IGLV1-36, IGLV1-40, IGLV1-44, IGLV1-47, IGLV1-51, IGLV11-55, IGLV2-33,
IGLV3-10, IGLV3-12, IGLV3-16, IGLV3-19, IGLV3-21, IGLV3-22, IGLV3-32, IGLV4-60, IGLV4-69, IGLV6-57, IGLV7-46, IGLV9-49, IGSF1, IGSF10, IGSF11, IGSF22, IGSF23, IGSF3, IGSF8, IGSF9, IGSF9B, IHH, IHO1, IK, IKBIP,
IKBKB, IKBKE, IKBKG, IKZF1, IKZF2, IKZF3, IKZF4, IKZF5, IL10, IL10RA, IL10RB, IL11, IL11RA, IL12A, IL12B, IL12RB1, IL13RA1, IL15, IL15RA, IL16, IL17A, IL17B, IL17C, IL17D, IL17F,
IL17RA, IL17RB, IL17RC, IL17RD, IL17RE, IL17REL, IL18, IL18BP, IL18R1, IL19, IL1A, IL1B, IL1R1, IL1R2, IL1RAP, IL1RAPL1, IL1RAPL2, IL1RN, IL2, IL20, IL20RA, IL21R, IL22RA1, IL23A, IL23R,
IL24, IL27, IL27RA, IL2RB, IL2RG, IL32, IL33, IL34, IL36A, IL36G, IL36R, IL36RN, IL38, IL3RA, IL40, IL4I1, IL4R, IL5, IL5RA, IL6, IL6R, IL6ST, IL7, IL9R, ILDR1,
ILDR2, ILF2, ILF3, ILK, ILKAP, ILRUN, IMMP1L, IMMP2L, IMMT, IMP3, IMP4, IMPA1, IMPA2, IMPACT, IMPDH1, IMPDH2, IMPG1, INA, INAFM1, INAFM2, INAVA, INCA1, INCENP, INF2, ING1,
ING2, ING3, ING4, ING5, INHA, INHBA, INHBB, INHBC, INHBE, INIP, INKA1, INKA2, INO80, INO80B, INO80B-WBP1, INO80C, INO80D, INO80E, INPP1, INPP4A, INPP4B, INPP5A, INPP5B, INPP5D, INPP5E,
INPP5F, INPP5J, INPP5K, INPPL1, INS, INS-IGF2, INSIG1, INSIG2, INSL4, INSL5, INSL6, INSM1, INSM2, INSR, INSRR, INSYN1, INSYN2B, INTS1, INTS10, INTS11, INTS12, INTS13, INTS14, INTS15, INTS2,
INTS3, INTS4, INTS5, INTS6, INTS6L, INTS7, INTS8, INTS9, INTU, INVS, IP6K1, IP6K2, IPMK, IPO11, IPO13, IPO4, IPO5, IPO7, IPO8, IPO9, IPPK, IQANK1, IQCB1, IQCC, IQCE,
IQCF1, IQCF3, IQCF5, IQCH, IQCK, IQCN, IQGAP1, IQGAP2, IQGAP3, IQSEC1, IQSEC2, IQSEC3, IQUB, IRAG2, IRAK1, IRAK1BP1, IRAK2, IRAK3, IRAK4, IREB2, IRF1, IRF2, IRF2BP1, IRF2BP2, IRF2BPL
